Cell type: leaf mesophyll, leaf (part 1 of 4)
Species: Oryza sativa
Database: Plant Cell Marker DataBase
Plant Ontology: PO:0005645
Tissue: leaf

Markers, experimental evidence (7):
- LOC_Os06g09450: PMID 10555303, DOI: https://doi.org/10.1016/j.jgg.2021.06.001
- LOC_Os02g41860: PMID 18037610, DOI: https://doi.org/10.1016/j.jgg.2021.06.001
- LOC_Os03g28330: PMID 10555303, DOI: https://doi.org/10.1016/j.jgg.2021.06.001
- LOC4349501 (inactive poly [ADP-ribose] polymerase RCD1): PMID 30151833
- LOC_Os04g47220: PMID 18037610, DOI: https://doi.org/10.1016/j.jgg.2021.06.001
- LOC_Os12g17600: PMID 8278540, DOI: https://doi.org/10.1016/j.jgg.2021.06.001
- LOC_Os01g69030: PMID 11027714

Markers, scrna-seq evidence (6448):
LOC_Os01g49350, LOC_Os02g52744, LOC_Os02g33820, LOC_Os11g29840, LOC_Os08g43210, LOC_Os04g36810, LOC_Os12g44310, LOC_Os03g46640, LOC_Os10g21272, LOC_Os01g22870, LOC_Os03g13300, LOC_Os06g02620, LOC_Os09g01690, LOC_Os05g49860, LOC_Os07g48290, LOC_Os04g56760, LOC_Os03g56380, LOC_Os03g54920, LOC_Os08g09200, LOC_Os03g03770, LOC_Os03g10210, LOC_Os07g06600, LOC_Os08g04810, LOC_Os03g12064, LOC_Os04g51300,
LOC_Os12g39630, LOC_Os02g52410, LOC_Os10g33660, LOC_Os01g49940, LOC_Os11g07100, LOC_Os03g57210, LOC_Os02g02870, LOC_Os11g01600, LOC_Os01g47550, LOC_Os02g50200, LOC_Os12g32190, LOC_Os03g13560, LOC_Os11g47820, LOC_Os06g02220, LOC_Os07g39750, LOC_Os12g31450, LOC_Os09g33670, LOC_Os04g31320, LOC_Os10g01134, LOC_Os02g56310, LOC_Os05g05500, LOC_Os10g31330, LOC_Os09g29310, LOC_Os01g58049, LOC_Os04g52660,
LOC_Os01g42510, LOC_Os08g36480, LOC_Os02g03720, LOC_Os08g42550, LOC_Os09g20024, LOC_Os01g39890, LOC_Os06g22080, LOC_Os08g36994, LOC_Os05g36100, LOC_Os04g32550, LOC_Os05g48930, LOC_Os10g37770, LOC_Os03g51000, LOC_Os11g47710, LOC_Os01g10850, LOC_Os03g03820, LOC_Os03g17910, LOC_Os03g16950, LOC_Os01g17010, LOC_Os05g25310, LOC_Os01g57968, LOC_Os02g49440, LOC_Os03g53340, LOC_Os09g33520, LOC_Os02g34250,
LOC_Os05g01480, LOC_Os02g30460, LOC_Os10g33680, LOC_Os03g53310, LOC_Os04g40950, LOC_Os01g18120, LOC_Os07g16040, LOC_Os07g47290, LOC_Os03g51520, LOC_Os03g31134, LOC_Os03g11990, LOC_Os01g45070, LOC_Os03g36080, LOC_Os03g07130, LOC_Os08g01859, LOC_Os02g47310, LOC_Os09g34110, LOC_Os04g50970, LOC_Os03g53270, LOC_Os02g40880, LOC_Os08g36774, LOC_Os03g47050, LOC_Os04g34140, LOC_Os02g45540, LOC_Os05g02310,
LOC_Os12g05050, LOC_Os01g64960, LOC_Os05g38730, LOC_Os07g41350, LOC_Os04g52500, LOC_Os05g47890, LOC_Os04g45650, LOC_Os04g33880, LOC_Os06g51070, LOC_Os01g32730, LOC_Os04g39150, LOC_Os08g01770, LOC_Os03g50480, LOC_Os08g39860, LOC_Os07g06880, LOC_Os05g38740, LOC_Os01g43844, LOC_Os08g18110, LOC_Os09g35880, LOC_Os05g05680, LOC_Os01g51220, LOC_Os06g09240, LOC_Os01g55570, LOC_Os02g56990, LOC_Os04g31460,
LOC_Os04g33220, LOC_Os07g48830, LOC_Os04g54230, LOC_Os04g57200, LOC_Os02g42374, LOC_Os08g35710, LOC_Os03g21460, LOC_Os02g33140, LOC_Os04g44400, LOC_Os10g23220, LOC_Os11g36470, LOC_Os03g11210, LOC_Os02g26794, LOC_Os05g38320, LOC_Os07g29750, LOC_Os03g32420, LOC_Os02g04130, LOC_Os01g21560, LOC_Os05g26990, LOC_Os04g36054, LOC_Os05g41540, LOC_Os07g48010, LOC_Os02g52940, LOC_Os01g56200, LOC_Os09g24580,
LOC_Os09g07830, LOC_Os07g19190, LOC_Os02g37830, LOC_Os01g54860, LOC_Os03g13750, LOC_Os01g46440, LOC_Os04g57330, LOC_Os08g42390, LOC_Os01g34780, LOC_Os04g23140, LOC_Os05g38630, LOC_Os10g25000, LOC_Os08g01380, LOC_Os04g43670, LOC_Os12g01400, LOC_Os02g25580, LOC_Os09g02710, LOC_Os03g61500, LOC_Os07g01600, LOC_Os08g42740, LOC_Os01g62950, LOC_Os11g02150, LOC_Os02g57650, LOC_Os01g55770, LOC_Os05g01262,
LOC_Os08g01360, LOC_Os02g12380, LOC_Os05g19030, LOC_Os03g15000, LOC_Os01g47350, LOC_Os02g02780, LOC_Os08g42290, LOC_Os02g24354, LOC_Os03g59220, LOC_Os05g39760, LOC_Os03g02400, LOC_Os03g38520, LOC_Os03g50520, LOC_Os12g36900, LOC_Os02g14059, LOC_Os12g08564, LOC_Os03g58630, LOC_Os08g36590, LOC_Os10g30150, LOC_Os12g17880, LOC_Os01g02930, LOC_Os01g06590, LOC_Os08g11450, LOC_Os03g51479, LOC_Os08g27720,
LOC_Os02g38340, LOC_Os03g64219, LOC_Os01g74650, LOC_Os12g32240, LOC_Os08g37050, LOC_Os06g05510, LOC_Os01g56330, LOC_Os06g10355, LOC_Os04g34930, LOC_Os07g32880, LOC_Os01g59870, LOC_Os02g39180, LOC_Os09g37330, LOC_Os09g13870, LOC_Os09g38750, LOC_Os05g02530, LOC_Os11g31650, LOC_Os10g38630, LOC_Os02g28810, LOC_Os01g10640, LOC_Os08g06100, LOC_Os02g31290, LOC_Os03g04080, LOC_Os12g36740, LOC_Os10g30054,
LOC_Os02g54780, LOC_Os05g40770, LOC_Os04g05650, LOC_Os09g38130, LOC_Os04g25570, LOC_Os02g50210, LOC_Os05g07790, LOC_Os04g57660, LOC_Os08g14330, LOC_Os06g39270, LOC_Os06g39344, LOC_Os01g03950, LOC_Os04g49990, LOC_Os04g48060, LOC_Os04g39980, LOC_Os08g43490, LOC_Os04g28420, LOC_Os05g44080, LOC_Os07g40000, LOC_Os03g03360, LOC_Os03g01830, LOC_Os02g02130, LOC_Os12g20390, LOC_Os01g05060, LOC_Os03g44740,
LOC_Os06g22654, LOC_Os01g72800, LOC_Os06g37610, LOC_Os09g36270, LOC_Os12g37890, LOC_Os01g50930, LOC_Os05g08730, LOC_Os12g10650, LOC_Os02g05660, LOC_Os02g37590, LOC_Os06g31090, LOC_Os03g43850, LOC_Os01g65790, LOC_Os01g53470, LOC_Os07g40550, LOC_Os04g14510, LOC_Os05g05560, LOC_Os08g44650, LOC_Os01g46600, LOC_Os05g05740, LOC_Os07g07550, LOC_Os02g26660, LOC_Os05g34150, LOC_Os02g27594, LOC_Os04g59480,
LOC_Os04g56160, LOC_Os02g37430, LOC_Os11g01530, LOC_Os01g43550, LOC_Os03g60340, LOC_Os08g45040, LOC_Os03g53950, LOC_Os03g17580, LOC_Os02g01450, LOC_Os03g51930, LOC_Os03g13860, LOC_Os03g22780, LOC_Os01g02139, LOC_Os02g09890, LOC_Os07g40940, LOC_Os08g43620, LOC_Os03g22460, LOC_Os01g66970, LOC_Os03g03150, LOC_Os05g06770, LOC_Os02g04490, LOC_Os02g40700, LOC_Os01g40470, LOC_Os04g24550, LOC_Os12g38250,
LOC_Os05g24650, LOC_Os05g08414, LOC_Os01g48300, LOC_Os11g01450, LOC_Os03g59700, LOC_Os03g38790, LOC_Os05g24780, LOC_Os03g19960, LOC_Os03g35600, LOC_Os04g44980, LOC_Os04g10240, LOC_Os08g42580, LOC_Os01g04380, LOC_Os02g51970, LOC_Os03g64010, LOC_Os09g24590, LOC_Os07g44440, LOC_Os11g44310, LOC_Os04g51580, LOC_Os07g36570, LOC_Os12g41110, LOC_Os03g11840, LOC_Os01g03144, LOC_Os03g22340, LOC_Os03g63074,
LOC_Os01g58890, LOC_Os12g26220, LOC_Os11g08300, LOC_Os03g30570, LOC_Os05g33730, LOC_Os01g12730, LOC_Os12g36850, LOC_Os07g02000, LOC_Os04g57020, LOC_Os02g17500, LOC_Os05g03590, LOC_Os07g41370, LOC_Os01g20110, LOC_Os09g25060, LOC_Os03g46390, LOC_Os01g45110, LOC_Os12g43550, LOC_Os10g41410, LOC_Os02g41470, LOC_Os05g51670, LOC_Os05g08920, LOC_Os01g16960, LOC_Os05g10740, LOC_Os08g42440, LOC_Os12g02094,
LOC_Os10g37410, LOC_Os05g37060, LOC_Os01g64660, LOC_Os01g19820, LOC_Os09g28750, LOC_Os01g22510, LOC_Os04g33740, LOC_Os02g52380, LOC_Os04g49680, LOC_Os04g51340, LOC_Os04g11980, LOC_Os11g44950, LOC_Os02g47350, LOC_Os08g40230, LOC_Os01g02900, LOC_Os09g32670, LOC_Os08g06415, LOC_Os07g45194, LOC_Os08g09250, LOC_Os01g47490, LOC_Os02g17280, LOC_Os03g49380, LOC_Os03g03500, LOC_Os04g53720, LOC_Os02g28830,
LOC_Os03g14250, LOC_Os09g31990, LOC_Os02g10940, LOC_Os06g48330, LOC_Os10g31420, LOC_Os08g37630, LOC_Os12g34094, LOC_Os03g08470, LOC_Os04g16734, LOC_Os11g19250, LOC_Os03g04570, LOC_Os02g46220, LOC_Os11g34180, LOC_Os07g46460, LOC_Os05g35800, LOC_Os11g47574, LOC_Os11g11970, LOC_Os04g51794, LOC_Os04g57310, LOC_Os04g55520, LOC_Os11g34450, LOC_Os03g18420, LOC_Os02g51790, LOC_Os04g51880, LOC_Os05g24601,
LOC_Os07g27390, LOC_Os07g33300, LOC_Os08g01760, LOC_Os03g61210, LOC_Os03g09870, LOC_Os03g36960, LOC_Os07g32800, LOC_Os04g53350, LOC_Os05g34730, LOC_Os04g51280, LOC_Os06g17020, LOC_Os01g43020, LOC_Os02g07110, LOC_Os07g12780, LOC_Os02g44320, LOC_Os03g39710, LOC_Os12g32610, LOC_Os08g39694, LOC_Os01g65902, LOC_Os08g02340, LOC_Os06g09180, LOC_Os03g05260, LOC_Os02g25780, LOC_Os03g02544, LOC_Os07g30800,
LOC_Os08g43334, LOC_Os01g42860, LOC_Os02g47190, LOC_Os06g06460, LOC_Os06g11260, LOC_Os02g05480, LOC_Os02g09380, LOC_Os10g05970, LOC_Os03g21664, LOC_Os06g06780, LOC_Os01g07950, LOC_Os09g28390, LOC_Os03g60220, LOC_Os10g11260, LOC_Os07g13834, LOC_Os01g66420, LOC_Os02g49230, LOC_Os06g05930, LOC_Os07g08890, LOC_Os11g37960, LOC_Os07g44610, LOC_Os09g36220, LOC_Os07g47660, LOC_Os01g05070, LOC_Os03g29410,
LOC_Os02g57180, LOC_Os05g07860, LOC_Os01g54670, LOC_Os06g19730, LOC_Os05g14180, LOC_Os10g28200, LOC_Os02g28720, LOC_Os03g17120, LOC_Os02g42600, LOC_Os02g42710, LOC_Os03g22740, LOC_Os08g37680, LOC_Os03g06250, LOC_Os01g47660, LOC_Os05g35540, LOC_Os04g58090, LOC_Os03g02920, LOC_Os08g40580, LOC_Os03g55776, LOC_Os04g37770, LOC_Os04g42020, LOC_Os07g06990, LOC_Os07g34940, LOC_Os06g47860, LOC_Os12g40840,
LOC_Os08g06140, LOC_Os05g27340, LOC_Os07g30220, LOC_Os10g42196, LOC_Os03g15033, LOC_Os10g02630, LOC_Os02g47220, LOC_Os08g42730, LOC_Os01g04020, LOC_Os10g40570, LOC_Os05g36110, LOC_Os04g58380, LOC_Os04g46740, LOC_Os07g11490, LOC_Os03g61340, LOC_Os11g37050, LOC_Os06g51260, LOC_Os01g72520, LOC_Os04g53950, LOC_Os01g67250, LOC_Os08g29370, LOC_Os04g59610, LOC_Os09g32620, LOC_Os05g33300, LOC_Os10g02930,
LOC_Os02g38160, LOC_Os12g35320, LOC_Os04g44770, LOC_Os04g33820, LOC_Os02g03330, LOC_Os03g25270, LOC_Os04g54320, LOC_Os08g40850, LOC_Os02g01360, LOC_Os11g47809, LOC_Os01g08270, LOC_Os01g66480, LOC_Os04g32030, LOC_Os07g08710, LOC_Os02g48790, LOC_Os04g42140, LOC_Os06g44010, LOC_Os07g46910, LOC_Os06g49640, LOC_Os05g46750, LOC_Os05g36340, LOC_Os06g07210, LOC_Os02g21250, LOC_Os03g52970, LOC_Os02g14860,
LOC_Os03g52120, LOC_Os01g61920, LOC_Os06g08480, LOC_Os01g04350, LOC_Os03g18150, LOC_Os02g22260, LOC_Os07g41590, LOC_Os03g48040, LOC_Os03g47530, LOC_Os10g33270, LOC_Os04g23550, LOC_Os03g13140, LOC_Os09g25590, LOC_Os01g67040, LOC_Os06g04900, LOC_Os07g37240, LOC_Os11g24780, LOC_Os03g52370, LOC_Os11g07916, LOC_Os04g21110, LOC_Os09g35920, LOC_Os01g61610, LOC_Os03g15660, LOC_Os03g62630, LOC_Os05g30860,
LOC_Os05g32310, LOC_Os09g21740, LOC_Os04g21710, LOC_Os10g38276, LOC_Os03g59360, LOC_Os10g38740, LOC_Os04g44500, LOC_Os12g07740, LOC_Os01g15970, LOC_Os05g07060, LOC_Os03g38960, LOC_Os11g12050, LOC_Os12g41962, LOC_Os04g40140, LOC_Os03g55930, LOC_Os02g33770, LOC_Os02g52920, LOC_Os02g36710, LOC_Os06g02180, LOC_Os11g02424, LOC_Os08g40530, LOC_Os02g28170, LOC_Os03g53210, LOC_Os10g28254, LOC_Os01g46610,
LOC_Os03g50070, LOC_Os01g71200, LOC_Os01g56240, LOC_Os01g52730, LOC_Os05g23130, LOC_Os03g08390, LOC_Os02g39000, LOC_Os07g31720, LOC_Os01g58390, LOC_Os10g25674, LOC_Os11g26190, LOC_Os04g48130, LOC_Os03g13520, LOC_Os10g20630, LOC_Os12g34510, LOC_Os03g55420, LOC_Os05g41190, LOC_Os06g42490, LOC_Os04g21950, LOC_Os07g29220, LOC_Os03g57580, LOC_Os03g53020, LOC_Os07g26700, LOC_Os02g43180, LOC_Os02g13990,
LOC_Os02g51350, LOC_Os03g62790, LOC_Os07g10460, LOC_Os12g37860, LOC_Os03g56790, LOC_Os06g35160, LOC_Os06g47590, LOC_Os04g34240, LOC_Os09g16510, LOC_Os02g30050, LOC_Os11g06770, LOC_Os05g08900, LOC_Os03g56840, LOC_Os07g34620, LOC_Os01g63970, LOC_Os04g58280, LOC_Os10g41470, LOC_Os08g38600, LOC_Os03g01014, LOC_Os11g28340, LOC_Os03g16670, LOC_Os12g07220, LOC_Os04g54210, LOC_Os12g14080, LOC_Os01g16030,
LOC_Os04g31070, LOC_Os07g12250, LOC_Os12g16720, LOC_Os05g49680, LOC_Os01g32080, LOC_Os03g59300, LOC_Os02g28220, LOC_Os01g40690, LOC_Os03g02874, LOC_Os03g08050, LOC_Os07g05880, LOC_Os04g52614, LOC_Os07g26110, LOC_Os02g15870, LOC_Os03g53800, LOC_Os10g25420, LOC_Os04g33990, LOC_Os02g53750, LOC_Os01g15470, LOC_Os11g48020, LOC_Os09g32220, LOC_Os10g21236, LOC_Os08g16930, LOC_Os03g51380, LOC_Os01g13690,
LOC_Os01g14370, LOC_Os02g10290, LOC_Os01g51980, LOC_Os12g37419, LOC_Os01g42430, LOC_Os08g33320, LOC_Os03g48110, LOC_Os07g42260, LOC_Os03g28410, LOC_Os01g41900, LOC_Os10g41780, LOC_Os07g48820, LOC_Os06g45480, LOC_Os03g60740, LOC_Os02g50350, LOC_Os02g12350, LOC_Os02g52860, LOC_Os09g36100, LOC_Os02g10480, LOC_Os12g42230, LOC_Os01g43910, LOC_Os01g68950, LOC_Os12g22030, LOC_Os02g45940, LOC_Os11g38010,
LOC_Os12g36860, LOC_Os05g41640, LOC_Os01g49920, LOC_Os09g12800, LOC_Os02g57020, LOC_Os01g56180, LOC_Os05g34180, LOC_Os05g01300, LOC_Os02g47600, LOC_Os02g34810, LOC_Os06g08670, LOC_Os06g14190, LOC_Os04g41870, LOC_Os08g04470, LOC_Os04g35534, LOC_Os03g14720, LOC_Os02g48000, LOC_Os04g40850, LOC_Os10g39810, LOC_Os04g41030, LOC_Os07g28820, LOC_Os09g20990, LOC_Os10g39660, LOC_Os09g11450, LOC_Os07g13600,
LOC_Os12g02370, LOC_Os04g58120, LOC_Os06g03940, LOC_Os03g14880, LOC_Os01g65700, LOC_Os02g41520, LOC_Os04g01570, LOC_Os11g03470, LOC_Os09g29660, LOC_Os01g31450, LOC_Os02g55560, LOC_Os01g68598, LOC_Os02g20970, LOC_Os02g42960, LOC_Os01g67700, LOC_Os06g05520, LOC_Os12g39370, LOC_Os05g48760, LOC_Os11g38800, LOC_Os09g28470, LOC_Os04g40320, LOC_Os03g51020, LOC_Os01g66600, LOC_Os08g10510, LOC_Os08g38910,
LOC_Os12g39620, LOC_Os03g54890, LOC_Os08g32120, LOC_Os11g46300, LOC_Os03g51530, LOC_Os03g16040, LOC_Os01g07960, LOC_Os06g44450, LOC_Os10g43040, LOC_Os04g28390, LOC_Os06g06030, LOC_Os02g43290, LOC_Os02g51860, LOC_Os02g08540, LOC_Os11g07670, LOC_Os08g42760, LOC_Os01g48370, LOC_Os12g04440, LOC_Os02g08090, LOC_Os04g52540, LOC_Os05g46450, LOC_Os03g31510, LOC_Os12g06780, LOC_Os09g16760, LOC_Os09g39550,
LOC_Os01g31800, LOC_Os07g09670, LOC_Os08g36630, LOC_Os03g49150, LOC_Os06g40120, LOC_Os09g33780, LOC_Os12g25630, LOC_Os09g24924, LOC_Os06g51390, LOC_Os02g37330, LOC_Os10g39410, LOC_Os01g68060, LOC_Os04g42760, LOC_Os07g43240, LOC_Os02g56840, LOC_Os09g24540, LOC_Os07g33240, LOC_Os02g52950, LOC_Os05g48650, LOC_Os06g08280, LOC_Os10g28630, LOC_Os06g46950, LOC_Os03g08080, LOC_Os04g51792, LOC_Os01g71262,
LOC_Os06g01390, LOC_Os02g15640, LOC_Os01g15020, LOC_Os03g17660, LOC_Os03g08960, LOC_Os08g10550, LOC_Os04g55650, LOC_Os09g29460, LOC_Os03g14590, LOC_Os01g71630, LOC_Os03g48180, LOC_Os06g25010, LOC_Os01g18210, LOC_Os08g19670, LOC_Os10g22070, LOC_Os09g20220, LOC_Os03g40270, LOC_Os01g42234, LOC_Os03g14280, LOC_Os03g31230, LOC_Os03g27820, LOC_Os11g02389, LOC_Os02g50830, LOC_Os01g08670, LOC_Os06g04990,
LOC_Os05g50910, LOC_Os02g14110, LOC_Os03g55850, LOC_Os06g46740, LOC_Os11g05370, LOC_Os02g58640, LOC_Os09g26340, LOC_Os02g20930, LOC_Os02g35900, LOC_Os07g39880, LOC_Os08g37660, LOC_Os04g53210, LOC_Os03g39820, LOC_Os01g53160, LOC_Os03g12890, LOC_Os05g36320, LOC_Os08g14440, LOC_Os08g04420, LOC_Os12g33120, LOC_Os03g07840, LOC_Os02g08010, LOC_Os08g01910, LOC_Os03g59470, LOC_Os05g01600, LOC_Os08g04210,
LOC_Os05g01280, LOC_Os01g18080, LOC_Os01g64450, LOC_Os05g08610, LOC_Os01g74250, LOC_Os05g22724, LOC_Os07g42520, LOC_Os08g41270, LOC_Os03g55120, LOC_Os04g31520, LOC_Os06g36380, LOC_Os01g61830, LOC_Os12g13890, LOC_Os04g32470, LOC_Os09g27260, LOC_Os03g57050, LOC_Os12g05000, LOC_Os01g51840, LOC_Os04g41500, LOC_Os02g46440, LOC_Os01g59930, LOC_Os02g51910, LOC_Os07g13590, LOC_Os03g06410, LOC_Os03g05280,
LOC_Os04g56290, LOC_Os10g41749, LOC_Os01g70110, LOC_Os09g17190, LOC_Os04g37430, LOC_Os04g49980, LOC_Os03g63380, LOC_Os01g13390, LOC_Os02g50600, LOC_Os07g11110, LOC_Os09g27330, LOC_Os11g42500, LOC_Os06g20320, LOC_Os05g33510, LOC_Os02g12610, LOC_Os03g02150, LOC_Os09g39540, LOC_Os07g46570, LOC_Os02g35200, LOC_Os03g07300, LOC_Os02g40510, LOC_Os10g25030, LOC_Os07g46480, LOC_Os01g07300, LOC_Os10g38950,
LOC_Os03g51640, LOC_Os08g25734, LOC_Os01g39860, LOC_Os03g34040, LOC_Os02g46090, LOC_Os07g49114, LOC_Os02g10310, LOC_Os12g42190, LOC_Os10g10990, LOC_Os12g36910, LOC_Os02g42585, LOC_Os08g17600, LOC_Os04g40980, LOC_Os04g57550, LOC_Os04g34450, LOC_Os01g66170, LOC_Os01g63210, LOC_Os12g03730, LOC_Os03g14170, LOC_Os02g55430, LOC_Os02g55370, LOC_Os07g12630, LOC_Os02g03040, LOC_Os01g32800, LOC_Os09g15044,
LOC_Os05g41440, LOC_Os04g26910, LOC_Os07g09140, LOC_Os08g35560, LOC_Os01g67010, LOC_Os01g56450, LOC_Os11g07120, LOC_Os01g66240, LOC_Os09g06770, LOC_Os12g01680, LOC_Os09g15810, LOC_Os05g02990, LOC_Os08g33370, LOC_Os01g53090, LOC_Os01g43650, LOC_Os01g09880, LOC_Os02g12490, LOC_Os09g36200, LOC_Os04g52460, LOC_Os01g55560, LOC_Os07g36500, LOC_Os03g29460, LOC_Os04g32370, LOC_Os01g16210, LOC_Os04g45590,
LOC_Os04g14790, LOC_Os07g39270, LOC_Os01g64780, LOC_Os10g41200, LOC_Os06g41770, LOC_Os01g16900, LOC_Os05g43650, LOC_Os04g47310, LOC_Os12g33240, LOC_Os01g72950, LOC_Os01g59440, LOC_Os04g40670, LOC_Os03g03130, LOC_Os06g41120, LOC_Os05g49800, LOC_Os05g49160, LOC_Os06g04230, LOC_Os03g05920, LOC_Os01g73570, LOC_Os03g10870, LOC_Os09g13600, LOC_Os02g39390, LOC_Os06g05660, LOC_Os09g32520, LOC_Os01g42190,
LOC_Os06g21590, LOC_Os05g47442, LOC_Os11g09280, LOC_Os09g14610, LOC_Os07g27790, LOC_Os04g58390, LOC_Os01g58039, LOC_Os08g43190, LOC_Os11g10470, LOC_Os05g36360, LOC_Os03g21940, LOC_Os07g35140, LOC_Os02g30180, LOC_Os01g37090, LOC_Os08g05910, LOC_Os01g37980, LOC_Os08g43320, LOC_Os01g43070, LOC_Os03g03334, LOC_Os07g47530, LOC_Os02g22380, LOC_Os01g16530, LOC_Os05g49420, LOC_Os09g24700, LOC_Os02g40040,
LOC_Os06g02420, LOC_Os09g32960, LOC_Os09g32250, LOC_Os09g31000, LOC_Os12g09120, LOC_Os02g15610, LOC_Os09g05030, LOC_Os07g41460, LOC_Os02g40514, LOC_Os03g47770, LOC_Os02g45710, LOC_Os04g53850, LOC_Os01g64640, LOC_Os11g10710, LOC_Os07g35690, LOC_Os01g62850, LOC_Os01g65520, LOC_Os02g37470, LOC_Os03g22180, LOC_Os05g28750, LOC_Os01g07730, LOC_Os02g35500, LOC_Os01g13700, LOC_Os06g45500, LOC_Os02g01520,
LOC_Os01g66280, LOC_Os08g23710, LOC_Os02g50340, LOC_Os09g19954, LOC_Os01g60700, LOC_Os12g06510, LOC_Os01g03890, LOC_Os02g55910, LOC_Os04g51150, LOC_Os04g48290, LOC_Os07g41680, LOC_Os08g20020, LOC_Os06g35480, LOC_Os07g42450, LOC_Os10g08879, LOC_Os03g10050, LOC_Os01g18320, LOC_Os05g49940, LOC_Os06g27760, LOC_Os09g32274, LOC_Os08g14620, LOC_Os10g26570, LOC_Os06g03660, LOC_Os09g26660, LOC_Os09g29960,
LOC_Os01g53620, LOC_Os04g38540, LOC_Os03g30430, LOC_Os02g51030, LOC_Os08g10570, LOC_Os01g42030, LOC_Os06g43190, LOC_Os03g02190, LOC_Os09g38239, LOC_Os01g65094, LOC_Os09g10204, LOC_Os05g49380, LOC_Os12g44380, LOC_Os07g43020, LOC_Os03g11360, LOC_Os05g48220, LOC_Os04g55930, LOC_Os01g64120, LOC_Os11g29140, LOC_Os02g05320, LOC_Os01g46380, LOC_Os02g26404, LOC_Os03g61970, LOC_Os07g35330, LOC_Os03g57545,
LOC_Os10g09240, LOC_Os07g46370, LOC_Os12g04360, LOC_Os01g11414, LOC_Os05g29860, LOC_Os11g11980, LOC_Os06g07030, LOC_Os10g07450, LOC_Os01g64250, LOC_Os02g08440, LOC_Os08g31120, LOC_Os04g39420, LOC_Os01g72330, LOC_Os03g48380, LOC_Os03g02270, LOC_Os03g27290, LOC_Os10g38820, LOC_Os03g03949, LOC_Os01g61060, LOC_Os01g48990, LOC_Os04g59150, LOC_Os03g53150, LOC_Os09g35850, LOC_Os02g45870, LOC_Os04g52900,
LOC_Os04g49210, LOC_Os12g02310, LOC_Os05g36270, LOC_Os05g48030, LOC_Os04g56030, LOC_Os03g18130, LOC_Os01g59100, LOC_Os03g15600, LOC_Os08g22852, LOC_Os01g04010, LOC_Os01g07810, LOC_Os09g26730, LOC_Os06g39624, LOC_Os01g07780, LOC_Os12g03090, LOC_Os03g22720, LOC_Os12g25710, LOC_Os05g46560, LOC_Os02g54980, LOC_Os11g04980, LOC_Os01g62390, LOC_Os02g08230, LOC_Os03g14990, LOC_Os01g52110, LOC_Os06g49660,
LOC_Os03g06580, LOC_Os02g08130, LOC_Os02g47010, LOC_Os04g58190, LOC_Os01g60020, LOC_Os08g44480, LOC_Os06g16410, LOC_Os01g16152, LOC_Os06g37440, LOC_Os01g67134, LOC_Os10g33800, LOC_Os03g07380, LOC_Os07g38970, LOC_Os04g50950, LOC_Os01g57730, LOC_Os02g04460, LOC_Os09g32240, LOC_Os01g42880, LOC_Os02g51470, LOC_Os10g41580, LOC_Os12g40890, LOC_Os06g45860, LOC_Os02g10390, LOC_Os04g47120, LOC_Os06g43430,
LOC_Os05g10210, LOC_Os06g12040, LOC_Os07g09870, LOC_Os09g38660, LOC_Os03g64320, LOC_Os11g01880, LOC_Os10g30520, LOC_Os08g23810, LOC_Os07g43940, LOC_Os08g02540, LOC_Os06g04790, LOC_Os02g02400, LOC_Os04g15550, LOC_Os09g01000, LOC_Os04g16830, LOC_Os06g08530, LOC_Os02g54160, LOC_Os02g43900, LOC_Os06g50380, LOC_Os01g63690, LOC_Os07g37730, LOC_Os01g42770, LOC_Os06g05350, LOC_Os01g73990, LOC_Os08g17500,
LOC_Os11g47570, LOC_Os04g57500, LOC_Os12g02080, LOC_Os02g50860, LOC_Os02g02840, LOC_Os06g06820, LOC_Os09g36920, LOC_Os02g01070, LOC_Os05g42424, LOC_Os03g12350, LOC_Os01g71980, LOC_Os01g47560, LOC_Os01g02390, LOC_Os01g46710, LOC_Os11g17799, LOC_Os05g08554, LOC_Os02g47450, LOC_Os01g47690, LOC_Os08g04240, LOC_Os06g12030, LOC_Os10g33450, LOC_Os03g38000, LOC_Os01g50010, LOC_Os08g06360, LOC_Os04g37700,
LOC_Os07g34650, LOC_Os06g07020, LOC_Os12g03500, LOC_Os11g10770, LOC_Os01g34200, LOC_Os01g12000, LOC_Os09g24440, LOC_Os03g26630, LOC_Os01g52214, LOC_Os09g32030, LOC_Os02g50010, LOC_Os04g51320, LOC_Os04g47330, LOC_Os03g15630, LOC_Os10g39700, LOC_Os02g52480, LOC_Os04g58580, LOC_Os07g42740, LOC_Os01g52810, LOC_Os06g47230, LOC_Os07g36940, LOC_Os07g47630, LOC_Os11g02760, LOC_Os12g40180, LOC_Os01g09200,
LOC_Os03g09880, LOC_Os03g62340, LOC_Os06g14180, LOC_Os02g56680, LOC_Os02g47590, LOC_Os02g25060, LOC_Os07g02210, LOC_Os02g10520, LOC_Os12g17910, LOC_Os02g46962, LOC_Os01g54550, LOC_Os03g60100, LOC_Os01g70790, LOC_Os06g43930, LOC_Os12g43130, LOC_Os03g60370, LOC_Os04g17479, LOC_Os04g37790, LOC_Os03g04110, LOC_Os01g13730, LOC_Os09g34960, LOC_Os01g03510, LOC_Os03g49464, LOC_Os02g06090, LOC_Os07g41710,
LOC_Os01g48830, LOC_Os04g37670, LOC_Os02g43720, LOC_Os02g42230, LOC_Os11g40600, LOC_Os01g72290, LOC_Os06g06900, LOC_Os01g46926, LOC_Os02g20540, LOC_Os05g36290, LOC_Os01g25560, LOC_Os03g14120, LOC_Os12g33090, LOC_Os01g01295, LOC_Os05g09490, LOC_Os03g26210, LOC_Os10g08011, LOC_Os02g42290, LOC_Os01g36920, LOC_Os05g48960, LOC_Os07g43530, LOC_Os11g11780, LOC_Os09g23894, LOC_Os06g19070, LOC_Os04g48850,
LOC_Os07g46390, LOC_Os06g04880, LOC_Os07g39070, LOC_Os04g41970, LOC_Os04g01540, LOC_Os02g47670, LOC_Os04g04020, LOC_Os12g41800, LOC_Os05g06430, LOC_Os10g42430, LOC_Os04g35200, LOC_Os06g05390, LOC_Os09g35970, LOC_Os11g33030, LOC_Os07g45060, LOC_Os12g07110, LOC_Os06g11150, LOC_Os01g68450, LOC_Os04g57010, LOC_Os06g13680, LOC_Os03g14050, LOC_Os02g06910, LOC_Os01g54850, LOC_Os02g50290, LOC_Os06g07560,
LOC_Os07g39780, LOC_Os02g13380, LOC_Os07g02460, LOC_Os04g41560, LOC_Os03g40010, LOC_Os03g17760, LOC_Os06g47970, LOC_Os10g32920, LOC_Os11g07680, LOC_Os03g53640, LOC_Os07g43604, LOC_Os05g40820, LOC_Os03g22810, LOC_Os02g09359, LOC_Os01g11240, LOC_Os04g59570, LOC_Os04g47260, LOC_Os01g63060, LOC_Os02g36940, LOC_Os06g05880, LOC_Os01g04260, LOC_Os04g58810, LOC_Os07g13770, LOC_Os01g16146, LOC_Os01g68770,
LOC_Os07g37030, LOC_Os05g08960, LOC_Os02g05440, LOC_Os09g24970, LOC_Os02g21260, LOC_Os01g58800, LOC_Os02g06430, LOC_Os07g37400, LOC_Os05g46260, LOC_Os09g36990, LOC_Os03g63900, LOC_Os10g25680, LOC_Os04g44510, LOC_Os11g03300, LOC_Os07g30020, LOC_Os11g09940, LOC_Os06g22070, LOC_Os02g45120, LOC_Os07g43970, LOC_Os04g52440, LOC_Os12g41250, LOC_Os02g17304, LOC_Os10g42840, LOC_Os01g45730, LOC_Os03g32499,
LOC_Os08g37800, LOC_Os05g35290, LOC_Os01g47330, LOC_Os05g48040, LOC_Os04g49420, LOC_Os05g38150, LOC_Os11g32380, LOC_Os05g27780, LOC_Os01g70960, LOC_Os08g04250, LOC_Os10g35460, LOC_Os01g56470, LOC_Os01g49770, LOC_Os10g34670, LOC_Os11g30360, LOC_Os03g51610, LOC_Os08g02060, LOC_Os10g28080, LOC_Os10g33140, LOC_Os06g45300, LOC_Os01g64110, LOC_Os09g35910, LOC_Os05g34720, LOC_Os01g44120, LOC_Os03g41080,
LOC_Os06g36560, LOC_Os02g38980, LOC_Os01g65670, LOC_Os11g25160, LOC_Os03g32170, LOC_Os02g54080, LOC_Os09g29970, LOC_Os11g30430, LOC_Os02g40830, LOC_Os03g18220, LOC_Os06g51480, LOC_Os04g52960, LOC_Os03g22510, LOC_Os05g50250, LOC_Os03g11550, LOC_Os12g37550, LOC_Os01g49720, LOC_Os05g09020, LOC_Os08g26870, LOC_Os03g19310, LOC_Os06g46799, LOC_Os04g44650, LOC_Os01g71300, LOC_Os02g57260, LOC_Os02g03260,
LOC_Os11g38330, LOC_Os01g50040, LOC_Os05g09280, LOC_Os11g06890, LOC_Os01g09300, LOC_Os03g08250, LOC_Os07g49520, LOC_Os12g08730, LOC_Os01g19740, LOC_Os05g25260, LOC_Os04g52130, LOC_Os01g48200, LOC_Os04g50790, LOC_Os01g03070, LOC_Os02g45760, LOC_Os01g70090, LOC_Os09g36600, LOC_Os04g50120, LOC_Os01g74040, LOC_Os12g01260, LOC_Os08g29730, LOC_Os01g70190, LOC_Os07g47100, LOC_Os01g66010, LOC_Os09g19700,
LOC_Os01g48360, LOC_Os04g27060, LOC_Os10g23100, LOC_Os05g07030, LOC_Os02g38060, LOC_Os10g39520, LOC_Os03g01300, LOC_Os03g25960, LOC_Os02g56280, LOC_Os01g14670, LOC_Os03g03980, LOC_Os04g01740, LOC_Os07g08460, LOC_Os04g55660, LOC_Os12g38270, LOC_Os01g51410, LOC_Os03g20020, LOC_Os06g34040, LOC_Os03g19890, LOC_Os01g72910, LOC_Os02g52430, LOC_Os11g42290, LOC_Os04g24140, LOC_Os11g35080, LOC_Os04g51270,
LOC_Os07g10440, LOC_Os03g60840, LOC_Os09g31180, LOC_Os02g44990, LOC_Os08g05480, LOC_Os04g49510, LOC_Os02g20560, LOC_Os07g47360, LOC_Os02g44860, LOC_Os12g42610, LOC_Os01g05960, LOC_Os03g51700, LOC_Os06g50870, LOC_Os02g10300, LOC_Os08g04840, LOC_Os07g08000, LOC_Os08g39730, LOC_Os03g13590, LOC_Os06g04800, LOC_Os02g41954, LOC_Os01g71190, LOC_Os07g26000, LOC_Os03g63450, LOC_Os05g32150, LOC_Os04g44600,
LOC_Os10g41050, LOC_Os03g56820, LOC_Os10g42299, LOC_Os05g04490, LOC_Os03g20730, LOC_Os03g50590, LOC_Os10g30610, LOC_Os02g48140, LOC_Os11g40140, LOC_Os02g07790, LOC_Os01g28680, LOC_Os03g58900, LOC_Os11g28990, LOC_Os03g26860, LOC_Os12g10580, LOC_Os07g35300, LOC_Os02g07890, LOC_Os03g10700, LOC_Os03g13460, LOC_Os01g03030, LOC_Os03g24160, LOC_Os10g07080, LOC_Os01g40340, LOC_Os06g06360, LOC_Os09g24980,
LOC_Os03g56060, LOC_Os07g39560, LOC_Os03g17990, LOC_Os12g38490, LOC_Os03g29810, LOC_Os03g55590, LOC_Os07g44290, LOC_Os10g42410, LOC_Os11g13890, LOC_Os01g34700, LOC_Os12g33946, LOC_Os02g42440, LOC_Os02g03020, LOC_Os03g48710, LOC_Os03g17100, LOC_Os08g40270, LOC_Os03g55240, LOC_Os01g18100, LOC_Os03g19560, LOC_Os09g29840, LOC_Os03g29260, LOC_Os02g53150, LOC_Os04g42310, LOC_Os05g35274, LOC_Os05g47550,
LOC_Os11g37950, LOC_Os06g45090, LOC_Os05g12670, LOC_Os01g60260, LOC_Os02g50250, LOC_Os06g10520, LOC_Os03g18590, LOC_Os03g41510, LOC_Os03g15730, LOC_Os03g49230, LOC_Os01g49830, LOC_Os02g40500, LOC_Os01g25540, LOC_Os08g41460, LOC_Os03g14510, LOC_Os01g58335, LOC_Os07g46800, LOC_Os03g42130, LOC_Os04g44820, LOC_Os10g26620, LOC_Os02g32250, LOC_Os06g07080, LOC_Os06g04889, LOC_Os02g58450, LOC_Os03g39860,
LOC_Os01g70500, LOC_Os06g22030, LOC_Os01g04620, LOC_Os04g10350, LOC_Os12g05040, LOC_Os09g32010, LOC_Os09g33820, LOC_Os02g04180, LOC_Os12g28590, LOC_Os04g51160, LOC_Os01g67054, LOC_Os07g28850, LOC_Os03g26460, LOC_Os03g61330, LOC_Os02g55970, LOC_Os05g01690, LOC_Os03g17930, LOC_Os01g50200, LOC_Os08g33920, LOC_Os03g02040, LOC_Os05g10930, LOC_Os01g08320, LOC_Os03g58110, LOC_Os01g14080, LOC_Os04g53740,
LOC_Os07g12910, LOC_Os11g32500, LOC_Os12g38640, LOC_Os03g18810, LOC_Os12g23780, LOC_Os02g40080, LOC_Os07g39720, LOC_Os07g10256, LOC_Os10g27190, LOC_Os01g43090, LOC_Os09g11480, LOC_Os11g37520, LOC_Os06g01350, LOC_Os10g42700, LOC_Os04g46880, LOC_Os02g34680, LOC_Os03g52730, LOC_Os08g30730, LOC_Os08g25140, LOC_Os04g32170, LOC_Os04g58840, LOC_Os02g17320, LOC_Os03g61280, LOC_Os02g54700, LOC_Os12g38910,
LOC_Os04g28100, LOC_Os01g01280, LOC_Os01g59160, LOC_Os08g05540, LOC_Os02g01332, LOC_Os03g05210, LOC_Os04g57700, LOC_Os05g03610, LOC_Os07g02880, LOC_Os11g03920, LOC_Os04g58640, LOC_Os09g38070, LOC_Os06g45140, LOC_Os05g11810, LOC_Os09g22505, LOC_Os11g32240, LOC_Os02g04040, LOC_Os11g12650, LOC_Os03g61560, LOC_Os05g49620, LOC_Os01g18070, LOC_Os04g03884, LOC_Os06g38210, LOC_Os03g60260, LOC_Os06g40650
